Gene set: Cul7-RING ubiquitin ligase complex
Species: Homo sapiens
Database: Enrichr library Jensen COMPARTMENTS
Set type: proteins located in a subcellular compartment
Resource: http://compartments.jensenlab.org/

Genes (11):
ATP5PF CEACAM5 CMAS CUL7 DLL1 GFAP IRS1 NPY RPS6KB1 SYP VIM
